Organism: Homo sapiens
Source: Enrichr library ProteomicsDB 2020
Set type: proteins with high abundance in a cell line or tissue by mass spectrometry
Resource: https://www.proteomicsdb.org/

Genes (191):
ABCF1, ADAT1, AHDC1, AIFM1, AKR1D1, ALDOA, ALKBH4, AP2A1, APOBEC3C, ARHGAP39, ASNS, ATP5MG, ATXN7L3B, BARD1, BCOR, CA8, CACNG6, CASZ1, CAT, CBFA2T2, CCT3, CCT6A, CCT7, CDO1, CLIC2,
CLP1, CORO7, COX4I1, CSNK2B, CSPP1, CWC25, DCD, DDX21, DHCR24, DHCR7, EIF2S1, EIF3I, EPB41, EPC1, EVI5, FAAP100, FAM20B, FARSA, FBXO11, FCER1G, FLG2, FSCN1, GATAD2A, GLUL, GSTO1,
GTF2B, GTF2IRD1, GTSF1, H1-2, HMBS, HNRNPA1, HNRNPA2B1, HNRNPD, HNRNPM, HNRNPU, HRNR, IGF2BP1, ITGB8, KDM6A, KIAA1586, KRT5, KRT9, LARP6, LATS1, LMTK2, LSG1, LYST, MAGEA1, MANSC1, MAPK1,
MAPK15, MARCKSL1, MDK, MRPS25, MT-ND4, NAPSA, NDEL1, NME1, NPM1, NTMT1, NUCLEOLIN, NUDC, NUP214, OPA1, PA2G4, PDYN, PGAM5, PGD, PHF12, PHF21A, PKLR, PLXNA2, POLI, POLR1C, PPIL2,
PPM1F, PPOX, PRDX1, PRDX2, PSMB6, PSMC5, PXMP2, PYCR2, QARS, RAN, RANBP1, RAP2C, RBBP7, RBM14, RBMX, RBX1, RCC1, RDH14, REST, RGL2, RPL10, RPL11, RPL13, RPL14, RPL17,
RPL18, RPL19, RPL23A, RPL26, RPL26L1, RPL28, RPL29, RPL3, RPL31, RPL35, RPL35A, RPL6, RPL7, RPL7A, RPL8, RPS11, RPS14, RPS18, RPS19, RPS2, RPS21, RPS25, RPS27, RPS3A, RPS5,
RPS6, RPS9, SAMSN1, SBDS, SENP6, SERINC1, SET, SFPQ, SIK2, SLAIN1, SNAP29, SNRPD2, SNRPF, SNX14, SPTA1, SREBF2, STARD13, STMN2, TADA1, TBX3, TFB2M, THG1L, TIMCC, TNRC18, TNRC6C,
TPCN1, TRERF1, TRMT2A, TRMU, TTC21B, U2AF1, UBE2L3, UBL5, UROD, USP22, USP40, USP5, XIRP2, YWHAG, ZBTB2, ZW10

Gene list: Hematopoietic K-562 BTO:0000664 3h P003684-1
